# positive regulation of canonical Wnt signaling pathway

Organism: Danio rerio
Source: Gene Ontology annotations
Aspect: biological process
Evidence codes: IBA biological aspect of ancestor; IDA direct assay; IGI genetic interaction; IMP mutant phenotype; ISS sequence or structural similarity

Any process that increases the rate, frequency, or extent of the Wnt signaling pathway through beta-catenin, the series of molecular signals initiated by binding of a Wnt protein to a frizzled family receptor on the surface of the target cell, followed by propagation of the signal via beta-catenin, and ending with a change in transcription of target genes.

Genes annotated directly (16):
- adnpb (activity dependent neuroprotector homeobox b): involved in, IGI with adnpa PMID:32533114
- amer1 (APC membrane recruitment protein 1): involved in, ISS
- caprin2 (caprin family member 2): involved in, IMP (part of dorsal/ventral axis specification) PMID:18762581; IBA
- fam53b (family with sequence similarity 53 member B): acts upstream of or within, IMP PMID:25183871 | involved in, IBA
- fto (FTO alpha-ketoglutarate dependent dioxygenase): acts upstream of or within, IMP PMID:24503721
- gid8a (GID complex subunit 8 homolog a (S. cerevisiae)): involved in, IMP PMID:28829046; IBA
- gid8b (GID complex subunit 8 homolog b (S. cerevisiae)): involved in, IMP PMID:28829046; IBA
- gpc3 (glypican 3): involved in, ISS; IBA
- hwa (huluwa): involved in, IDA (part of dorsal/ventral axis specification) PMID:30467143
- lgr4 (leucine rich repeat containing G protein-coupled receptor 4): involved in, ISS
- lypd6 (LY6/PLAUR domain containing 6): acts upstream of or within, IGI with wnt8a PMID:23987510; IGI with ZFIN:ZDB-GENO-090304-8, ZFIN:ZDB-MRPHLNO-131112-3 PMID:23987510 | involved in, IBA
- nup62l (nucleoporin 62 like): acts upstream of or within, IMP PMID:25605329
- rnf146 (ring finger protein 146): involved in, ISS
- rnf25 (ring finger protein 25): acts upstream of or within, IMP PMID:27007149
- rspo1 (R-spondin 1): involved in, ISS; IBA
- wnt8a (wingless-type MMTV integration site family, member 8a): involved in, IMP PMID:25371059

Genes annotated directly: involved in, IBA (15):
csnk1da csnk1db csnk1g1 csnk1g2a gpc5c nrarpa nrarpb ppm1aa ppm1ab ppm1bb rspo3 tmem198aa tmem198ab tnksb zranb1b

Identifier: GO:0090263
Synonyms: positive regulation of canonical Wnt receptor signaling pathway; positive regulation of canonical Wnt receptor signalling pathway; positive regulation of canonical Wnt-activated signaling pathway; positive regulation of Wnt receptor signaling pathway through beta-catenin
Parent terms: is a positive regulation of Wnt signaling pathway; is a regulation of canonical Wnt signaling pathway
Regulates: positively regulates canonical Wnt signaling pathway
